Organism: Caenorhabditis elegans
Source: Gene Ontology annotations
Aspect: biological process
Evidence codes: IBA biological aspect of ancestor; IMP mutant phenotype

Genes annotated directly (12):
- brc-1 (Breast cancer type 1 susceptibility protein homolog;RING-type E3 ubiquitin transferase BRCA1): involved in, IMP PMID:14711411
- cls-2 (Protein CLASP-2;TOG domain-containing protein): involved in, IMP (occurs in oocyte) PMID:20729837
- ify-1 (Securin-like protein): involved in, IMP PMID:12498686
- ZK430.5 (separase): involved in, IBA
- slx-1 (Structure-specific endonuclease subunit SLX1 homolog): involved in, IMP PMID:23874210
- him-6 (RecQ-like DNA helicase blm-1): involved in, IMP PMID:1896016
- sep-1 (Separin homolog sep-1): involved in, IMP PMID:11728305; IMP PMID:12498686; IBA
- hcp-2 (HoloCentric chromosome binding Protein): involved in, IMP (occurs in oocyte) PMID:20729837
- xpf-1 (DNA repair endonuclease XPF): involved in, IMP PMID:23874210
- hcp-1 (HoloCentric chromosome binding Protein): involved in, IMP (occurs in oocyte) PMID:20729837
- knl-1 (Outer kinetochore KNL1 complex subunit knl-1): involved in, IMP (occurs in oocyte) PMID:20729837
- bub-1 (Mitotic checkpoint serine/threonine-protein kinase bub-1): involved in, IMP (occurs in oocyte) PMID:20729837; IMP (has input mdf-1; happens during meiotic anaphase I) PMID:24567362

Further genes annotated to more specific terms (1):
- spe-6 (Serine/threonine-protein kinase spe-6)

GO term: meiotic chromosome separation
The process in which chromosomes are physically detached from each other during meiosis.
Identifier: GO:0051307
Synonyms: chromosome separation during meiosis; meiotic chromosome resolution
Parent terms: is a chromosome separation; is a meiotic cell cycle process; part of meiotic chromosome segregation
Child terms with annotated genes: male meiosis chromosome separation (1)
